Organism: Xenopus laevis
Source: Alliance of Genome Resources disease annotations
Evidence codes: IEA electronic annotation

Associated genes (2):
- zap70.L (zeta chain of T cell receptor associated protein kinase 70 L homeolog): implicated via orthology, IEA based on ZAP70 (Hsa)
- zap70.S (zeta chain of T cell receptor associated protein kinase 70 S homeolog): implicated via orthology, IEA based on ZAP70 (Hsa)

Disease: immunodeficiency 48
A T cell deficiency characterized by a selective T cell defect where circulating T cells exclusively express CD4, CD3, and T-cell receptor-alpha/beta and not CD8 on their surfaces that has material basis in homozygous or compound heterozygous mutation in the ZAP70 gene on chromosome 2q11.2.
Identifier: DOID:0111943
Synonyms: combined immunodeficiency due to ZAP70 deficiency; IMD48; selective T-cell defect; STCD; ZAP70-related SCID; ZAP70-related severe combined immunodeficiency
Parent terms: is a autosomal recessive disease; is a T cell deficiency; is a severe combined immunodeficiency
